# phospholipid catabolic process

Organism: Danio rerio
Source: Gene Ontology annotations
Aspect: biological process
Evidence codes: IBA biological aspect of ancestor; IEA electronic annotation; ISS sequence or structural similarity

The chemical reactions and pathways resulting in the breakdown of phospholipids, any lipid containing phosphoric acid as a mono- or diester.

Genes annotated directly (1):
- abhd12 (abhydrolase domain containing 12, lysophospholipase): involved in, ISS

Genes annotated directly: involved in, IBA (4):
angptl3 pld1a pld1b pld2

Genes annotated directly: involved in, IEA (9):
zgc:101699 pla2g4ab pla2g4f.1 si:ch73-55i23.1 pla2g4cl1 pla2g4f.2 zmp:0000000629 pla2g4aa pla2g4c

Further genes annotated to more specific terms (8):
- si:ch211-117n7.6 (si:ch211-117n7.6)
- smpd1 (sphingomyelin phosphodiesterase 1)
- smpdl3b (sphingomyelin phosphodiesterase acid like 3B)
- smpdl3a (sphingomyelin phosphodiesterase acid like 3A)
- plpp6 (phospholipid phosphatase 6)
- smpd4 (sphingomyelin phosphodiesterase 4)
- smpd5 (sphingomyelin phosphodiesterase 5)
- gdpd3b (glycerophosphodiester phosphodiesterase domain containing 3b)

Identifier: GO:0009395
Synonyms: phospholipid breakdown; phospholipid catabolism; phospholipid degradation
Parent terms: is a phospholipid metabolic process; is a lipid catabolic process; is a organophosphate catabolic process
Child terms with annotated genes: sphingomyelin catabolic process (5); farnesyl diphosphate catabolic process (1); glycerophospholipid catabolic process (8); geranylgeranyl diphosphate catabolic process (1)
